Ureterocele
Homo sapiens, Harmonizome dataset DisGeNET Gene-Disease Associations

OMIM mapping confirmed by DO. [LS]. (Human Disease Ontology, DOID_4022)

Link: https://www.disgenet.org/browser/0/1/0/C0041960
Set type: disease
Association: gene-disease associations curated from genetic association studies
Measurement: genetic association by data aggregation from genome-wide association and other genetic association studies

Genes (25):
- PLEC (plectin)
- HNF1B (HNF1 homeobox B)
- ARX (aristaless related homeobox)
- KCNA1 (potassium voltage-gated channel subfamily A member 1)
- PIGQ (phosphatidylinositol glycan anchor biosynthesis class Q)
- GNAO1 (G protein subunit alpha o1)
- SLC25A22 (solute carrier family 25 member 22)
- EPHA7 (EPH receptor A7)
- LHX1 (LIM homeobox 1)
- NEUROD2 (neuronal differentiation 2)
- SCN2A (sodium voltage-gated channel alpha subunit 2)
- PIGP (phosphatidylinositol glycan anchor biosynthesis class P)
- EPHA4 (EPH receptor A4)
- PHIP (PHIP subunit of CUL4-Ring ligase complex)
- CASK (calcium/calmodulin dependent serine protein kinase)
- ITGA6 (integrin subunit alpha 6)
- ITGB4 (integrin subunit beta 4)
- STXBP1 (syntaxin binding protein 1)
- CDKL5 (cyclin dependent kinase like 5)
- TRIM8 (tripartite motif containing 8)
- TP63 (tumor protein p63)
- AMBP (alpha-1-microglobulin/bikunin precursor)
- SIK1 (salt inducible kinase 1)
- PNKP (polynucleotide kinase 3'-phosphatase)
- PEX6 (peroxisomal biogenesis factor 6)
